inviable after spore germination, single or double cell division, arrest with cut
Schizosaccharomyces pombe, PomBase single-locus phenotype annotations

A phenotype in which a spore germinates to produce a cell of normal morphology that undergoes one or two rounds of cell division, and all cells produced arrest the cell cycle with a cut phenotype, and then die.

Identifier: FYPO:0003760
Synonyms: inviable after spore germination, single or double cell division, arrest with septation following abnormal mitotic chromosome segregation; inviable following spore germination, single or double cell division, arrest with cut; inviable germinated spore, single or double cell division, arrest with cut; lethal after spore germination, single or double cell division, arrest with cut
Parent terms: is a abnormal mitotic sister chromatid segregation; is a premature septum assembly; is a inviable after spore germination, single or double cell division, arrest with single nucleus; is a inviable mononucleate vegetative cell

Genes whose perturbation gives this phenotype (4):
- smc5 (Smc5-6 complex SMC P-loop ATPase subunit Smc5): smc5delta (deletion, microscopy) PMID:10747036
- cut2 (securin cut2): cut2delta (deletion, microscopy) PMID:8978688
- orc5 (origin recognition complex subunit Orc5): orc5::ura4+(nt246-993) (disruption, Null, microscopy) PMID:10523506
- pol1 (DNA-directed DNA polymerase alpha catalytic subunit POL1): pol1delta (deletion, microscopy) PMID:9693370; pol1delta (deletion, microscopy) PMID:8537450; pol1-D984N (amino_acid_mutation, Knockdown, microscopy) PMID:9693370; 1 more
